# MP:0005439 decreased glycogen level

Organism: Mus musculus
Source: Enrichr library MGI Mammalian Phenotype 2017
Set type: genes associated with a phenotype

Genes (30):
- Acadvl (acyl-Coenzyme A dehydrogenase, very long chain)
- Prkaa2 (protein kinase, AMP-activated, alpha 2 catalytic subunit)
- Pcca (propionyl-Coenzyme A carboxylase, alpha polypeptide)
- Whrn (whirlin)
- Prkag3 (protein kinase, AMP-activated, gamma 3 non-catalytic subunit)
- Ppara (peroxisome proliferator activated receptor alpha)
- Crtc2 (CREB regulated transcription coactivator 2)
- Sc5d (sterol-C5-desaturase)
- Twist2 (twist basic helix-loop-helix transcription factor 2)
- Fstl3 (follistatin-like 3)
- Adcyap1 (adenylate cyclase activating polypeptide 1)
- Pik3cb (phosphatidylinositol-4,5-bisphosphate 3-kinase catalytic subunit beta)
- Ppp1r3c (protein phosphatase 1, regulatory subunit 3C)
- Cebpa (CCAAT/enhancer binding protein alpha)
- Zbtb20 (zinc finger and BTB domain containing 20)
- Rps6ka3 (ribosomal protein S6 kinase A3)
- Pdk4 (pyruvate dehydrogenase kinase, isoenzyme 4)
- Foxo1 (forkhead box O1)
- Acta1 (actin alpha 1, skeletal muscle)
- Acacb (acetyl-Coenzyme A carboxylase beta)
- Gck (glucokinase)
- Irs2 (insulin receptor substrate 2)
- Cd36 (CD36 molecule)
- Gbe1 (1,4-alpha-glucan branching enzyme 1)
- Abcb11 (ATP-binding cassette, sub-family B member 11)
- Gckr (glucokinase regulatory protein)
- Dgat2 (diacylglycerol O-acyltransferase 2)
- Slc2a4 (solute carrier family 2 (facilitated glucose transporter), member 4)
- Pck1 (phosphoenolpyruvate carboxykinase 1, cytosolic)
- Gys1 (glycogen synthase 1, muscle)
